Organism: Homo sapiens
Source: Human Phenotype Ontology gene annotations

Genes with this phenotype in their diseases (9):
- B2M (beta-2-microglobulin): Variant ABeta2M amyloidosis (ORPHA:314652, occasional)
- COL2A1 (collagen type II alpha 1 chain): Spondyloperipheral dysplasia-short ulna syndrome (ORPHA:1856, occasional)
- COL9A1 (collagen type IX alpha 1 chain): epiphyseal dysplasia, multiple, 6 (OMIM:614135); Multiple epiphyseal dysplasia due to collagen 9 anomaly (ORPHA:166002, frequent)
- COL9A2 (collagen type IX alpha 2 chain): Multiple epiphyseal dysplasia due to collagen 9 anomaly (ORPHA:166002, frequent)
- COL9A3 (collagen type IX alpha 3 chain): Multiple epiphyseal dysplasia due to collagen 9 anomaly (ORPHA:166002, frequent)
- COMP (cartilage oligomeric matrix protein): Multiple epiphyseal dysplasia type 1 (ORPHA:93308, frequent)
- MATN3 (matrilin 3): Multiple epiphyseal dysplasia type 5 (ORPHA:93311, occasional); multiple epiphyseal dysplasia type 5 (OMIM:607078)
- SLC26A2 (solute carrier family 26 member 2): Multiple epiphyseal dysplasia type 4 (ORPHA:93307, frequent)
- TRAPPC2 (trafficking protein particle complex subunit 2): Spondyloepiphyseal dysplasia tarda (ORPHA:93284, frequent)

Phenotype: Arthralgia of the hip
Joint pain affecting the hip.
Identifier: HP:0003365
Synonyms: Coxalgia; Hip arthralgia; Hip joint pain
Parent terms: is a Abnormal hip bone morphology
